attachment of spindle microtubules to kinetochore
Candidozyma auris, Gene Ontology annotations

The process in which spindle microtubules become physically associated with the proteins making up the kinetochore complex.

Identifier: GO:0008608
Synonyms: attachment of spindle microtubules to chromosome; kinetochore-microtubule attachment; microtubule anchoring at kinetochore; spindle chromosome attachment; spindle kinetochore attachment
Parent terms: is a cell cycle process; part of metaphase chromosome alignment
Child terms with annotated genes: sister chromatid biorientation (4); attachment of mitotic spindle microtubules to kinetochore (8); attachment of meiotic spindle microtubules to kinetochore (4)
Aspect: biological process
Evidence codes: IEA electronic annotation

Genes annotated directly (3):
- B9J08_000130: acts upstream of or within, IEA
- B9J08_000153: acts upstream of or within, IEA
- B9J08_002720: acts upstream of or within, IEA

Further genes annotated to more specific terms (10):
B9J08_001348, B9J08_005042, B9J08_002072, B9J08_001130, B9J08_003387, B9J08_003368, B9J08_003424, B9J08_004970, B9J08_004086, B9J08_002064
